GO term: motile cilium assembly
Species: Xenopus tropicalis
Database: Gene Ontology annotations
Description: The aggregation, arrangement and bonding together of a set of components to form a motile cilium.
Identifier: GO:0044458
Parent terms: is a cilium assembly
Child terms with annotated genes: sperm flagellum assembly (17)
Aspect: biological process
Evidence codes: IBA biological aspect of ancestor; IMP mutant phenotype; ISS sequence or structural similarity

Genes annotated directly (3):
- mcidas (multiciliate differentiation and DNA synthesis associated cell cycle protein): acts upstream of or within, ISS | involved in, IBA
- nek2l (NIMA-related kinase 2 like): acts upstream of or within, IMP PMID:26493400
- stk3 (serine/threonine kinase 3): acts upstream of or within, IMP PMID:26493400

Genes annotated directly: involved in, IBA (6):
dynll1, ahi1, rsph9, zmynd10, cfap221, dnaaf3

Further genes annotated to more specific terms (17):
- armc2 (armadillo repeat containing 2)
- cfap157 (cilia and flagella associated protein 157)
- cfap206 (cilia and flagella associated protein 206)
- cfap43 (cilia and flagella associated protein 43)
- cfap44 (cilia and flagella associated protein 44)
- cfap47 (chromosome X open reading frame 22)
- cfap61 (cilia and flagella associated protein 61)
- cfap65 (cilia and flagella associated protein 65)
- dnah12 (dynein, axonemal, heavy chain 12)
- drc7 (dynein regulatory complex subunit 7)
- iqcg (IQ motif containing G)
- spef2 (sperm flagellar 2)
- tpgs1 (tubulin polyglutamylase complex subunit 1)
- ttc12 (tetratricopeptide repeat domain 12)
- ttll1 (tubulin tyrosine ligase like 1)
- ttll5 (tubulin tyrosine ligase like 5)
- yif1b (Yip1 interacting factor homolog B, membrane trafficking protein)
